Organism: Xenopus laevis
Source: Gene Ontology annotations
Aspect: biological process
Evidence codes: IEA electronic annotation

Genes annotated directly (1):
- tdg.S (thymine DNA glycosylase S homeolog): acts upstream of or within, IEA

GO term: base-excision repair, AP site formation
The formation of an AP site, a deoxyribose sugar with a missing base, by DNA glycosylase which recognizes an altered base in DNA and catalyzes its hydrolytic removal. This sugar phosphate is the substrate recognized by the AP endonuclease, which cuts the DNA phosphodiester backbone at the 5' side of the altered site to leave a gap which is subsequently repaired.
Identifier: GO:0006285
Parent terms: is a DNA metabolic process; part of base-excision repair
